GO term: transcription repressor complex
Species: Dictyostelium discoideum
Database: Gene Ontology annotations
Description: A protein complex that possesses activity that prevents or downregulates transcription.
Identifier: GO:0017053
Synonyms: transcription factor inhibitor complex; transcriptional repressor complex
Parent terms: is a transcription regulator complex
Child terms with annotated genes: RNA polymerase II transcription repressor complex (3)
Aspect: cellular component
Evidence codes: IBA biological aspect of ancestor; IEA electronic annotation

Genes annotated directly (2):
- DDB_G0280261 (hypothetical protein): part of, IBA
- lin9 (RmlC-like cupin family protein): part of, IEA

Further genes annotated to more specific terms (3):
- DDB_G0274333 (hypothetical protein)
- drap1 (hypothetical protein)
- dr1 (hypothetical protein)
